Compound: amodiaquine
Species: Homo sapiens
Database: DSigDB
Evidence: text mining of abstracts

Genes named with it (7):
- CDT1 (chromatin licensing and DNA replication factor 1): PMID 20053293, 24809681, 22764293, 22764293, 20212335, 20658680
- CYGB (cytoglobin): PMID 22819650, 23169890, 21198441, 24591743, 20877236, 23884769
- CYP2B6 (cytochrome P450 family 2 subfamily B member 6): PMID 23586958, 22819650, 23268924, 21697463, 22003869, 21815912
- CYP2C8 (cytochrome P450 family 2 subfamily C member 8): PMID 23586958, 22014153, 22014153, 22531455, 22531455, 21726541
- HLP (hyperkeratosis lenticularis perstans): PMID 22014153, 23629743, 21697463, 20551241, 24713129
- POTEM (POTE ankyrin domain family member M): PMID 22706959, 19841149, 22764291, 21092220, 21735431, 23554819
- TRIT1 (tRNA isopentenyltransferase 1): PMID 21304925, 21214940, 22073137, 22122444, 21858097
